# SNARE complex disassembly

Organism: Dictyostelium discoideum
Source: Gene Ontology annotations
Aspect: biological process
Evidence codes: IBA biological aspect of ancestor; IEA electronic annotation

The disaggregation of the SNARE protein complex into its constituent components. The SNARE complex is a protein complex involved in membrane fusion; a stable ternary complex consisting of a four-helix bundle, usually formed from one R-SNARE and three Q-SNAREs with an ionic layer sandwiched between hydrophobic layers.

Genes annotated directly (2):
- nsfA (N-ethylmaleimide-sensitive fusion protein): involved in, IEA
- snpA (soluble NSF attachment protein alpha isoform): involved in, IBA

Identifier: GO:0035494
Parent terms: is a protein-containing complex disassembly; part of vesicle-mediated transport
